InterPro Predicted Protein Domain Annotations
Organism: Homo sapiens
Source: Harmonizome
Protein domains predicted for gene products based on sequence similarity to known domain signatures

Wee1-like protein kinase: WEE1, WEE2
NADPH oxidase 1: NOX1
TRAM domain: CDK5RAP1, CDKAL1
Ovarian carcinoma immunoreactive antigen: OCIAD1, OCIAD2
Developmental pluripotency-associated protein 2/4, central domain: DPPA2, DPPA4
Prolyl 4-hydroxylase alpha-subunit, N-terminal: P4HA1, P4HA2, P4HA3
von Hippel-Lindau disease tumour suppressor, beta/alpha domain: VHL, VHLL
SAICAR synthetase/ADE2, N-terminal: PAICS
Membrane-bound transcription factor site-2 protease: MBTPS2
Signal recognition particle, SRP54 subunit, helical bundle: SRP54, SRPRA
Nuclear factor erythroid 2-related factor 2: NFE2L2
UvrD-like Helicase, ATP-binding domain: FBH1, TRANK1
Retinoid X receptor/HNF4: NR2E3, RXRA, RXRB, RXRG
Translation elongation factor EF1B, beta/delta chains, conserved site: EEF1B2, EEF1D
Transcription factor IIIC, subunit 5: GTF3C5
Ganglioside GM2 synthase: B4GALNT1, B4GALNT2
Mitochondrial ubiquitin ligase activator of NFKB 1: MUL1
M-phase inducer phosphatase: CDC25A, CDC25B, CDC25C
G protein-coupled receptor 37 orphan: GPR37, GPR37L1
Transcription factor IIA, helical: GTF2A1, GTF2A1L, GTF2A2
Coatomer, epsilon subunit: COPE
NADH dehydrogenase [ubiquinone] 1 beta subcomplex subunit 3: NDUFB3
Cleft lip and palate transmembrane 1: CLPTM1, CLPTM1L
Tumour suppressor p53-binding protein-1 Tudor domain: TP53BP1
Uncharacterised protein family UPF0317, mitochondria: DGLUCY
RecQ helicase-like 5: RECQL5
DNA ligase, ATP-dependent: LIG1, LIG3, LIG4
KRBA1 family repeat: KRABD3
Potassium channel, voltage-dependent, beta subunit, KCNAB1: KCNAB1
Splicing factor RBM39, linker: RBM23, RBM39
